GO term: axis elongation
Species: Gallus gallus
Database: Gene Ontology annotations
Description: The developmental growth that results in the elongation of a line that defines polarity or symmetry in an anatomical structure.
Identifier: GO:0003401
Parent terms: is a developmental growth involved in morphogenesis
Child terms with annotated genes: branch elongation of an epithelium (1); axis elongation involved in somitogenesis (1)
Aspect: biological process
Evidence codes: IEA electronic annotation

Genes annotated directly (2):
- NKD1 (naked cuticle homolog 1): involved in, IEA
- PRICKLE1 (prickle planar cell polarity protein 1): involved in, IEA

Further genes annotated to more specific terms (2):
- FGF1 (fibroblast growth factor 1)
- FN1 (fibronectin 1)
